Organism: Homo sapiens
Source: Probes & Drugs

Targets (14):
- CDK5R1 (cyclin dependent kinase 5 regulatory subunit 1): biochemical pActivity 7.45
- CYP2C9 (cytochrome P450 family 2 subfamily C member 9): biochemical pActivity 4.64
- CDK9 (cyclin dependent kinase 9): biochemical pActivity 7.9
- CCNB1 (cyclin B1): biochemical pActivity 6.61
- CCND1 (cyclin D1): biochemical pActivity 9.31; cellular pActivity 7.22
- CDK2 (cyclin dependent kinase 2): inhibitor; biochemical pActivity 8.62
- CCNT1 (cyclin T1): biochemical pActivity 7.9
- CDK1 (cyclin dependent kinase 1): biochemical pActivity 6.61
- CDK5 (cyclin dependent kinase 5): biochemical pActivity 7.45
- KCNH2 (potassium voltage-gated channel subfamily H member 2): biochemical pActivity 5.28
- CDK4 (cyclin dependent kinase 4): inhibitor; biochemical pActivity 9.46
- CDK6 (cyclin dependent kinase 6): biochemical pActivity 9.31; cellular pActivity 7.22
- CYP2C19 (cytochrome P450 family 2 subfamily C member 19): biochemical pActivity 5.03
- CCNE1 (cyclin E1): cellular pActivity 5.68

Compound: culmerciclib
